Organism: Mus musculus
Source: miEAA, miRWalk GO mature

microRNAs (34):
mmu-let-7b-5p, mmu-miR-124-3p, mmu-miR-125b-5p, mmu-miR-146a-5p, mmu-miR-149-5p, mmu-miR-150-5p, mmu-miR-15a-5p, mmu-miR-16-5p, mmu-miR-17-5p, mmu-miR-181a-5p, mmu-miR-182-5p, mmu-miR-1a-3p, mmu-miR-20b-5p, mmu-miR-223-3p, mmu-miR-24-3p, mmu-miR-26a-5p, mmu-miR-27b-3p, mmu-miR-297a-5p, mmu-miR-29a-3p, mmu-miR-29b-3p, mmu-miR-301b-3p, mmu-miR-31-5p, mmu-miR-340-5p, mmu-miR-34b-5p, mmu-miR-362-5p,
mmu-miR-370-3p, mmu-miR-375-3p, mmu-miR-425-5p, mmu-miR-455-3p, mmu-miR-497a-5p, mmu-miR-503-5p, mmu-miR-758-3p, mmu-miR-9-5p, mmu-miR-93-5p

microRNA set: GO0001974 blood vessel remodeling
